microRNA set: visceral serous pericardium development (GO:0061032)
Species: Mus musculus
Database: miEAA, GO Annotations indirect mature

microRNAs (22):
mmu-let-7b-5p, mmu-let-7e-5p, mmu-miR-1199-5p, mmu-miR-124-3p, mmu-miR-181a-5p, mmu-miR-1a-3p, mmu-miR-203-3p, mmu-miR-212-5p, mmu-miR-21a-5p, mmu-miR-3069-3p, mmu-miR-3095-3p, mmu-miR-3108-5p, mmu-miR-337-3p, mmu-miR-338-5p, mmu-miR-340-5p, mmu-miR-363-3p, mmu-miR-370-3p, mmu-miR-378a-3p, mmu-miR-706, mmu-miR-758-3p, mmu-miR-7b-5p, mmu-miR-9-5p
